Organism: Mus musculus
Source: miEAA, GO Annotations indirect mature

microRNAs (5):
mmu-miR-223-3p, mmu-miR-362-5p, mmu-miR-124-3p, mmu-miR-21a-5p, mmu-miR-26a-5p

microRNA set: negative regulation of cell projection organization (GO:0031345)
